# ASH2L

Organism: Homo sapiens
Source: miEAA, TransmiR Transcription factors precursor

microRNAs (15):
hsa-mir-5707, hsa-mir-4436b-1, hsa-mir-153-2, hsa-mir-21, hsa-mir-3621, hsa-mir-4457, hsa-mir-9902-2, hsa-mir-5692b, hsa-mir-3605, hsa-mir-9902-1, hsa-mir-4789, hsa-mir-3165, hsa-mir-595, hsa-mir-4761, hsa-mir-4802
